Organism: Homo sapiens
Source: GenCC gene-disease validity submissions

Genes (2):
- ANGPTL6 (angiopoietin like 6): supportive (autosomal dominant, Orphanet) PMID:29304371
- THSD1 (thrombospondin type 1 domain containing 1): supportive (autosomal dominant, Orphanet) PMID:27895300

Disease: intracranial berry aneurysm
Identifier: MONDO:0016483
